Organism: Homo sapiens
Source: Enrichr library ENCODE Histone Modifications 2015
Set type: genes marked by a histone modification in a cell type, from ChIP-seq
Resource: http://genome.ucsc.edu/ENCODE/downloads.html

Genes (2000):
A1BG, AADAT, AAK1, ABCB10, ABCD1, ABCE1, ABCG2, ABCG4, ABHD1, ABHD6, ABI3, ACBD6, ACOT7, ACOX1, ACP2, ACP7, ACTL10, ACVR2A, ADAM12, ADAM23, ADAM32, ADAMTS14, ADAMTS17, ADAMTS2, ADAMTS5,
ADAMTSL1, ADAT3, ADGB, ADGRA2, ADGRA3, ADGRG6, ADGRL2, ADGRV1, ADIPOR1, ADNP2, ADORA2B, ADPRH, AEBP1, AGO2, AGPAT1, AGPAT3, AGPAT5, AGTR1, AIMP2, AK1, AKAP13, ALDH16A1, ALDH1A3, ALDH5A1, ALDOC,
ALKBH5, ALKBH7, AMDHD2, ANKIB1, ANKLE1, ANKMY1, ANKRD11, ANKRD18A, ANKRD18B, ANKRD20A5P, ANKRD34B, ANKRD42, ANKS1B, ANO5, ANTKMT, AOX1, AP1S3, AP3S2, AP5B1, AP5S1, APBB1, APBB3, APIP, APLN, APOC1,
APP, AQP3, ARFGAP2, ARFGEF1, ARHGAP11B, ARHGAP17, ARHGAP20, ARHGAP31, ARHGAP44, ARHGAP6, ARHGEF11, ARHGEF12, ARHGEF17, ARHGEF26-AS1, ARID1A, ARIH2OS, ARMC5, ARMH1, ARPC4, ARPC4-TTLL3, ARRDC2, ARSD, ART5, ASAH2B, ASPHD1,
ASPNAT, ASXL1, ASXL3, ATAD5, ATG12, ATP10D, ATP12A, ATP23, ATP8B3, AUTS2, AVL9, B3GNT4, B4GALNT4, BAALC, BAALC-AS2, BAHD1, BAIAP2, BAMBI, BASP1-AS1, BAZ1A, BBS9, BCAP29, BCL10, BCL11A, BCL2,
BCL2L1, BCL2L12, BCL3, BCL7A, BCR, BEAN1, BICD1, BID, BIRC2, BIRC3, BLMH, BLOC1S3, BMP1, BMP2, BMP8A, BMPR1A, BMPR2, BMS1, BOC, BOD1L1, BPTF, BRD3, BROX, BRSK1, BRWD3,
BYSL, C11ORF48, C11orf91, C14orf93, C17orf75, C1QTNF4, C1R, C20orf96, C2CD2L, C2orf72, C3orf38, C3orf62, C3orf80, C6orf147, C8orf48, CA12, CA4, CACNA1G, CACNB4, CACYBP, CADPS2, CALCB, CAMK1D, CAMK2D, CAMSAP1,
CAPS2, CARD10, CARINH, CASKIN1, CASP9, CASZ1, CBS, CC2D2B, CCBE1, CCDC110, CCDC117, CCDC121, CCDC142, CCDC157, CCDC160, CCDC169, CCDC169-SOHLH2, CCDC170, CCDC178, CCDC184, CCDC186, CCDC22, CCDC28A, CCDC59, CCDC61,
CCDC63, CCDC85A, CCNO, CCNT1, CCSAP, CCZ1B, CD55, CDC14A, CDC14B, CDC20, CDC20B, CDC25A, CDC42BPG, CDC42EP5, CDC7, CDCA2, CDH2, CDHR1, CDK11A, CDK11B, CDK2AP1, CDK2AP2, CDK5R1, CDKN2B-AS1, CDON,
CDYL2, CEMIP, CENPBD1P, CENPM, CENPN, CENPO, CENPT, CEP250, CEP41, CEP63, CEPT1, CERCAM, CERS2, CERT1, CFAP206, CFAP53, CFAP58, CFAP68, CFAP77, CFAP90, CGGBP1, CGREF1, CHAC2, CHD3, CHDH,
CHMP4A, CHN2, CHORDC1, CHRNA5, CHST3, CHSY1, CIBAR1-DT, CIDECP1, CIMIP2C, CIMIP6, CITED4, CKAP4, CKS2, CLDN6, CLHC1, CLMP, CLN3, CLN5, CLPB, CLPSL2, CLSPN, CLSTN1, CLTC, CLVS2, CMPK2,
CMTM7, CNIH3, CNN2, CNNM2, CNOT2, CNPY2, CNPY3, CNR1, COL23A1, COL2A1, COL7A1, COLGALT2, COPA, COPS8, COQ10A, COQ2, COQ6, CORO1A, CORO1B, CORO2B, CORO7, CORO7-PAM16, COX15, CPE, CPEB1,
CPEB2, CPOX, CPS1, CPSF3, CRAMP1, CREBRF, CROCC, CRTC3, CRY1, CRYGN, CRYZ, CSAD, CSNK2A1, CSRP1, CT62, CTBP1-DT, CTBP2, CTC1, CTDNEP1, CTDSP1, CTDSP2, CTDSPL2, CTF1, CTNNA1, CTNS,
CTPS1, CTSA, CTTNBP2, CTXN2, CUL1, CUL2, CXADR, CXCL2, CXCL3, CXXC1, CXXC4, CYB5D1, CYLD, CYP24A1, CYP26A1, CYP39A1, CYP46A1, CYRIB, CYTH1, CZIB, DAGLB, DALRD3, DCAF17, DCC, DCLK2,
DCPS, DDR2, DDX1, DDX19A, DDX3X, DEF8, DELE1, DENND10P1, DEPDC7, DGCR6, DGCR8, DGKD, DGKH, DGKK, DGKZ, DHDH, DHFR2, DHRS4L1, DIP2C, DIPK2A, DIRAS2, DIS3L, DLG1, DLG3, DLG4,
DLGAP1-AS1, DLL1, DLX6, DMAC2L, DNAAF19, DNAH12, DNAH7, DNAI1, DNAI3, DNAJC16, DNAJC28, DNAJC4, DNAJC6, DNAJC7, DNPH1, DOCK1, DORIP1, DPF2, DPH6, DPP3, DPY19L2P2, DPY19L2P3, DPY19L2P4, DPY19L3, DRAM1,
DRC11, DRC7, DRC8, DSE, DTX3, DUS4L, DUSP15, DUSP19, DUSP9, DUT, DYNC2I2, DYRK1A, E2F5, E2F6, EDF1, EDN1, EEF1A2, EFEMP1, EFHD1, EFNA4, EFNB2, EFS, EGR4, EIF1AX, EIF2AK4,
EIF2B5, EIF3F, EIF4G3, EIF5A, ELAVL2, ELAVL4, ELF4, ELL3, ELP1, ELP6, EML1, EML2, EML3, EML5, ENDOG, ENKUR, ENO2, ENOSF1, ENOX1, ENPEP, EOGT, EP300, EPB41L4A-DT, EPC2, EPCAM,
EPHA4, EPHB2, EPHB4, EPM2A, EPN3, EPS8, ERAL1, ERAP1, ERCC1, ERVK13-1, ERVMER34-1, ESPL1, ETS2, EVC, EWSR1, EXOC2, EXOSC6, EXOSC8, EXTL1, EYA4, EZR, F2RL1, FAABTP, FABP5P3, FADS6,
FAHD2B, FAM111A, FAM117B, FAM13C, FAM161B, FAM163A, FAM168B, FAM169A, FAM171A1, FAM174B, FAM185A, FAM218A, FAM219B, FAM222A, FAM229B, FANCF, FANCG, FASTKD2, FBLL1, FBXL13, FBXL15, FBXL16, FBXL19, FBXO11, FBXO25,
FBXO45, FBXO48, FBXW11, FBXW7, FBXW8, FDX1, FDXACB1, FEM1A, FEM1B, FEV, FGF14-IT1, FGF9, FGFR4, FHIP1A, FIBCD1, FIS1, FJX1, FKBP14, FLJ35024, FLJ44511, FLRT2, FLT3LG, FMC1, FMNL1, FMNL2,
FMO5, FOXK1, FOXN4, FOXP1, FRAS1, FRG1BP, FRMPD1, FRRS1L, FSD1L, FSIP1, FST, FTSJ3, FUT2BP, FXR1, FXYD6-FXYD2, FYTTD1, FZD2, FZD5, FZD7, FZD8, G6PD, GAB3, GABPB2, GADL1, GALNT2,
GALNT4, GALNT5, GALNT6, GARIN5A, GARS1, GATD1, GBGT1, GCLM, GDPD5, GFPT2, GGTA1P, GK5, GLB1L, GLDC, GLIDR, GLIPR1L1, GLP1R, GLUL, GLYCTK, GNG5, GNL3, GNMT, GOLGA8B, GORASP1, GPATCH1,
GPER1, GPHRB, GPM6A, GPN1, GPN3, GPR135, GPR137, GPR161, GPR173, GPR22, GPR37, GPR68, GPR83, GPRC5B, GPS1, GPX7, GRAMD1B, GRB14, GRIA3, GRID1, GRIN2C, GRM3, GRWD1, GSC, GSE1,
GSR, GSTM4, GSTO2, GSTP1, GTF2A1, GTF2I, GTF3C1, GTF3C6, GTPBP3, GULP1, H2AC13, H2AC14, H2AC16, H2AC20, H2AC7, H2BC12, H2BC15, H2BC18, H2BC26, H2BC6, H2BP1, H3C4, H4C1, H4C2, H4C9,
H6PD, HAPLN3, HAR1B, HAS2, HCFC1R1, HDAC4, HDAC7, HECTD1, HECTD4, HECW2, HERC1, HERC5, HERPUD1, HES7, HEXA, HEXD, HEXIM1, HEXIM2, HFM1, HIGD2A, HIGD2B, HIP1R, HIPK1, HIPK3, HIVEP1,
HMBS, HMG20A, HMGA2, HMGN4, HNRNPUL2, HNRNPUL2-BSCL2, HOMER1, HOOK1, HOXA5, HR, HRH2, HS3ST2, HS3ST3B1, HS6ST3, HSD11B2, HSD17B7, HSD17B7P2, HSD3B7, HSPA1L, HSPA6, HSPB8, HTR1E, HTR6, HTR7, HTRA2,
HTT, HTT-AS, HYDIN, HYI, ICA1, ICA1L, ID3, IDH2, IDI1, IFI44, IFT25, IFT70A, IFT70B, IFT74, IFT80, IGF1R, IGF2BP3, IGFBP3, IGFBP4, IGFBPL1, IL12A, IL17D, IL6, IMMT, ING1,
ING5, INKA2, INO80D, INPP4A, INPP5E, INSYN2B, INTS13, IPO13, IQGAP2, IQSEC3, IRAK3, IRF7, IRX3, IRX5, IRX6, ISG20, ISY1, ISY1-RAB43, ITGA3, ITGAV, ITGB4, ITGB5, ITPKC, ITPRIPL2, IVD,
JADE2, JAZF1-AS1, JDP2, JHY, JOSD1, JRK, JSRP1, JTB, KANK3, KAT2B, KAT6A, KAZALD1, KBTBD11, KBTBD3, KCNAB2, KCND2, KCNF1, KCNK6, KCNMB4, KCNT2, KCTD11, KCTD16, KCTD20, KCTD21, KCTD3,
KCTD8, KDM4A, KDM4B, KDM6A, KDM7A, KDM8, KHDC1, KHDRBS1, KHNYN, KIAA0040, KIAA0319, KIAA0513, KIAA0586, KIAA1586, KIF13B, KIF14, KIF1B, KIF20A, KIF3A, KIF6, KIF9-AS1, KIRREL2, KLC2, KLC4, KLF13,
KLF14, KLF16, KLF7, KLHDC1, KLHDC8B, KLHL17, KLHL35, KLHL36, KNDC1, KNL1, KPNA3, KY, LACC1, LAMA3, LAMB1, LAMC1, LAMTOR5, LAP3, LAPTM4A, LAPTM4B, LARP1B, LARP6, LATS1, LBH, LCORL,
LDB1, LDLRAD4, LEF1, LENG1, LENG8, LGALSL, LGR4, LHFPL1, LHFPL3, LHFPL5, LIG3, LIN9, LINC00028, LINC00189, LINC00240, LINC00471, LINC00472, LINC00482, LINC00526, LINC00574, LINC01138, LINC01465, LINC02872, LINC02913, LINGO1,
LIX1L, LLGL1, LMAN2, LMNB1, LNPEP, LOC100128252, LOC100128292, LOC100128640, LOC100128977, LOC100129387, LOC100130015, LOC100130275, LOC100130451, LOC100130581, LOC100130700, LOC100130950, LOC100131193, LOC100131320, LOC100132352, LOC100133315, LOC100133991, LOC100134368, LOC100192378, LOC100286793, LOC100288069,
LOC100288198, LOC100288846, LOC100289561, LOC100302401, LOC100499177, LOC100505854, LOC100505933, LOC100506033, LOC100506368, LOC100506394, LOC100506409, LOC100506428, LOC100506451, LOC100506649, LOC100506686, LOC100506757, LOC100506783, LOC100507050, LOC100507401, LOC100507462, LOC100507466, LOC100507557, LOC100507588, LOC100507589, LOC100628307,
LOC100630918, LOC100630923, LOC100631378, LOC148709, LOC150381, LOC152742, LOC200726, LOC220729, LOC220906, LOC283335, LOC284408, LOC284648, LOC285375, LOC338651, LOC338799, LOC339529, LOC339874, LOC340544, LOC387647, LOC387723, LOC388588, LOC388906, LOC389033, LOC400027, LOC400752,
LOC400891, LOC400940, LOC401074, LOC439994, LOC440434, LOC440600, LOC440700, LOC595101, LOC641298, LOC641518, LOC642236, LOC643037, LOC643650, LOC644145, LOC644554, LOC645513, LOC647323, LOC648809, LOC728084, LOC728323, LOC728723, LOC728739, LOC728743, LOC728819, LOC729178,
LOC91149, LOC92249, LOC93622, LOXL4, LPP, LPP-AS2, LRBA, LRFN2, LRP11, LRP12, LRP2, LRP3, LRP8, LRRC32, LRRC36, LRRC37A3, LRRC3B, LRRC42, LRRCC1, LRRTM1, LRTOMT, LSM5, LTBP3, LUC7L, LURAP1L,
LY6E-DT, LY6S-AS1, LYPD5, LYRM4, LYSMD2, MACF1, MACROH2A2, MADD, MAFK, MAGI2, MAGI2-AS3, MAIP1, MAK, MANSC1, MAP1B, MAP1S, MAP2K7, MAP3K1, MAP3K20, MAP3K3, MAP3K6, MAP4, MAP7, MAPK6, MAPKAPK5,
MAPKAPK5-AS1, MAPRE2, MARCHF4, MARCHF6, MARCHF8, MARCHF9, MARVELD1, MAST2, MASTL, MAT2A, MATCAP1, MATCAP2, MATR3, MB21D2, MBD3, MBD6, MBLAC1, MBNL3, MCM7, MCOLN2, MDGA1, MDH1B, ME1, MEAF6, MED16,
MED24, MEF2B, MEIG1, MEIS1, MEIS3, MEMO1, MESP2, METTL14, METTL18, METTL24, METTL2A, METTL2B, MEX3A, MFSD1, MFSD2B, MGAT1, MGC16275, MICAL1, MICAL3, MICOS13, MIR1204, MIR124-1, MIR1292, MIR1470, MIR191,
MIR199B, MIR21, MIR210, MIR212, MIR2682, MIR3147, MIR3184, MIR3613, MIR3656, MIR3661, MIR3665, MIR3678, MIR423, MIR4285, MIR4323, MIR4488, MIR4505, MIR4530, MIR4633, MIR4638, MIR4683, MIR4707, MIR4784, MIR484, MIR497HG,
MIR574, MIR638, MIR760, MIR92B, MIR933, MIR935, MIRLET7I, MIS18BP1, MKRN1, MKRN3, MKS1, MLEC, MLST8, MMS19, MN1, MOB2, MOGS, MON1A, MPC2, MPZL3, MRAP2, MRC2, MRI1, MROH8, MRPL11,
MRPL28, MRPL4, MRPL48, MRPL54, MRPL57, MRPL9, MRPS12, MRPS28, MRTFA, MRTO4, MT1E, MT1X, MT3, MTARC2, MTBP, MTHFD1, MTHFD2L, MTHFS, MTNR1B, MTUS1, MVB12B, MX1, MXI1, MXRA5, MYB,
MYCBP2, MYNN, MYO1D, MYO1E, MYT1, NAA38, NAGLU, NAP1L1, NAP1L4, NBPF1, NCAPD2, NCKAP5L, NCOA5, NCOA7, NDE1, NDN, NDP, NECTIN3, NEDD4, NEK8, NEMP2, NEURL3, NFATC2, NFE2L3, NFIA,
NFKB1, NFU1, NICN1, NICOL1, NIPA1, NIPAL2, NIPAL4, NIPSNAP1, NIPSNAP3A, NKAIN1, NKX3-1, NMB, NME3, NME6, NMT1, NOG, NOL3, NONO, NOS1AP, NOTCH2NLA, NOVA1, NPAS4, NPEPPS, NPHP3, NPHP3-ACAD11,
NPHP3-AS1, NPL, NPR1, NPR3, NPRL2, NPY1R, NQO1, NR2C2, NR2F6, NRM, NRP2, NRROS, NSUN5P1, NT5C1A, NT5E, NTN3, NTN4, NTPCR, NUAK2, NUBP1, NUCB1, NUCB2, NUDT12, NUDT15, NUDT19,
NUP153, NUP160, NUP62, NXN, NXPH1, NXPH2, OAS3, OASL, OCEL1, OCRL, OGFR, OIP5-AS1, OPRM1, ORAI1, ORC4, OSR2, OTUD5, OTULIN, OXCT1, OXGR1, P2RX5, P2RX5-TAX1BP3, P2RY1, P2RY2, P3H3,
PACS2, PACSIN1, PADI2, PAF1, PAGR1, PAIP1, PAK6-AS1, PALS2, PAM, PANK2, PANK4, PANX2, PAQR5, PARP3, PATJ, PAXIP1, PBDC1, PBRM1, PBX4, PBXIP1, PC, PCBD2, PCDH15, PCDH17, PCDH7,
PCDHA8, PCDHB1, PCDHB11, PCDHB14, PCDHB15, PCDHB3, PCDHB4, PCDHB6, PCDHB9, PCDHGA7, PCDHGB2, PCDHGB7, PCDHGC4, PCGF1, PCNX2, PCOLCE2, PCSK6, PDAP1, PDCD10, PDCD7, PDE3A, PDE4DIP, PDE7A, PDE8A, PDK2,
PDXDC1, PEAK1, PEAK3, PEF1, PELP1, PES1, PEX11B, PEX5L, PEX7, PFDN4, PFKFB2, PFN4, PGAM1, PGAP3, PGBD2, PGGHG, PGM5P2, PHAF1, PHETA2, PHF21A, PHF8, PHKA1, PHTF1, PID1, PIGB,
PIGG, PIGS, PIGU, PIGV, PILRB, PIM3, PIP4K2B, PITPNC1, PITX3, PIWIL1, PJVK, PLAA, PLAAT5, PLCB4, PLD5, PLEK2, PLEKHA2, PLEKHA3, PLEKHG2, PLEKHM1P1, PLEKHO1, PLK1, PLOD3, PLPP4, PLSCR1,
PLXNC1, PMEL, PMS1, PMS2P1, PMS2P5, PNPLA7, POC1A, PODN, POGK, POLA1, POLG, POLR1G, POLR2M, POLR3D, POM121, POU4F1, PPFIA2, PPFIA3, PPFIBP2, PPIL1, PPIL6, PPP1R12A, PPP1R1B, PPP1R37, PPP1R3G,
PPP1R9A, PPP2R3C, PPP2R5A, PPP3CC, PPP3R1, PPP6R1, PPT1, PRDM1, PRELID2, PRIMA1, PRKAR1B, PRKCE, PRKD1, PRKG1, PRMT2IP, PRORSD1P, PROS1, PROSER2, PROSER3, PRPF3, PRPF31, PRR5-ARHGAP8, PRSS12, PRSS23, PRSS27,
PRXL2A, PSD, PSD2, PSMA4, PSMB2, PSMD13, PTBP2, PTGER4, PTGES2, PTGFR, PTGFRN, PTGR3, PTMA, PTP4A1, PTPA, PTPMT1, PTPN11, PTPN21, PTPRZ1, PTS, PWWP2B, PYGO1, QARS, QKI, RAB12,
RAB13, RAB18, RAB21, RAB27B, RAB33B, RAB40C, RAB43, RABEP2, RABL2A, RABL2B, RABL3, RAC1, RAC2, RAD21-AS1, RAD51B, RAET1G, RAET1K, RAI1, RAI2, RALGAPA1, RALY, RALYL, RANBP1, RANBP9, RAP2B,
RAPGEF2, RAPGEF3, RARRES1, RASA1, RASA2, RASA4, RASGRF2, RASGRP2, RASSF10, RASSF2, RASSF4, RAVER2, RBCK1, RBKS, RBM11, RBM20, RBM24, RBM27, RBMS1, RBMS2, RBMS3, RCAN1, RCHY1, RCOR2, RELB,
RELCH, RELN, RESF1, REV1, REV3L, RFC4, RGMB, RGS10, RGS17, RHBDF2, RHEB, RHOC, RIBC1, RIC3, RIIAD1, RIPPLY2, RIT2, RITA1, RLN2, RMND5A, RNF103-CHMP3, RNF138P1, RNF146, RNF175, RNF19B,
RNF38, RNF40, RNF43, RNF5P1, RNF6, RNPEP, RO60, ROM1, RPGR, RPL15, RPL23AP7, RPL23AP82, RPP38, RPP38-DT, RPP40, RPRD1A, RPRD1B, RPRD2, RPS10, RPS10-NUDT3, RPS19, RPS2, RPS9, RPSA, RRM2B,
RRP7A, RRP7BP, RSPH3, RSPO1, RTL8A, RTL8B, RTN1, RTN4RL2, RUBCN, RUNDC3B, RUNX2, RUSC1-AS1, RUSC2, RYBP, RYR3, S100A10, SAMD12, SARM1, SAXO2, SCAMP2, SCAMP4, SCCPDH, SCG3, SCIN, SCNN1G,
SCYL2, SCYL3, SDC1, SDHAF4, SDK1, SEC11A, SEC22C, SEC23B, SEC24B, SELENOH, SEMA3C, SEPTIN7P2, SEPTIN7P9, SERF2-C15ORF63, SERTAD4, SETD4, SETD9, SETMAR, SF3B4, SFI1, SFSWAP, SFT2D1, SGF29, SGK3, SGPP1,
SGPP2, SH2B1, SH3BGRL, SH3BGRL2, SH3BGRL3, SH3GLB1, SH3RF3, SHANK3, SHFL, SHISA5, SHISAL2A, SHOC2, SHPRH, SHROOM4, SIAH1, SIMC1, SIX3, SIX4, SIX6, SLC12A2, SLC12A5, SLC16A13, SLC18A1, SLC19A3, SLC22A4,
SLC25A10, SLC25A14, SLC2A1, SLC2A13, SLC2A4, SLC35E2B, SLC35F5, SLC37A2, SLC38A11, SLC39A10, SLC39A8, SLC41A1, SLC4A11, SLC4A1AP, SLC6A17, SLC6A2, SLC6A20, SLC6A4, SLC6A6, SLC6A7, SLC71A1, SLC71A2, SLC71A3P, SLC8A3, SLC9A8,
SLF2, SLIRP-OT1, SLIT1, SLIT2, SLITRK5, SLK, SMAD2, SMAD3, SMAD4, SMAGP, SMARCA2, SMARCA5, SMC3, SMIM10, SMIM13, SMO, SMURF2, SMYD2, SNAI3-AS1, SNAP23, SNAP47, SNHG4, SNORA14B, SNORA48, SNORA50C,
SNORA64, SNORA78, SNORA7A, SNORA9, SNORD16, SNORD18A, SNORD43, SNORD48, SNORD50A, SNORD50B, SNORD54, SNORD55, SNORD60, SNORD68, SNORD74, SNORD75, SNRPA, SNRPC, SNRPD3, SNTB1, SNX25, SNX3, SNX5, SOWAHA, SOX12,
SOX5, SOX7, SP1, SP110, SP3, SPACA5, SPATA2, SPATA32, SPCS1, SPEN-AS1, SPHK1, SPMIP4, SPOCK3, SPP1, SPRED1, SPSB4, SPTBN4, SQOR, SQSTM1, SRCAP, SRGAP1, SRP54, SRSF8, SS18L1, SSH2,
SSR4, SSTR2, ST3GAL6, ST6GAL1, ST6GAL2, ST6GALNAC4, ST7, ST8SIA4, ST8SIA5, STARD4, STARD8, STC2, STK11IP, STK25, STK38L, STKLD1, STMN3, STON1-GTF2A1L, STPG2, STUB1, STX3, SUDS3, SUGT1P1, SUMO3, SUPT16H,
SUPT7L, SUSD3, SUZ12, SUZ12P1, SV2B, SVIL, SWSAP1, SYCP2L, SYDE2, SYK, SYPL1, SYT2, TACR1, TAF3, TAF4, TAF5L, TAF6, TAF9, TAFAZZIN, TARBP1, TASOR, TBC1D1, TBC1D19, TBC1D4, TBC1D9B,
TBCD, TBCK, TBX2, TBX6, TBXA2R, TCEA1, TCF7L2, TDRP, TEKT4P2, TENT4B, TERF1, TESMIN, TEX9, TFAP2E, TGFA, TGFBR1, TGFBR2, TGOLN2, THAP10, THAP6, THAP7, THAP7-AS1, THAP8, THBS4, THEM4,
THSD7A, TIMM13, TIMM17B, TIMM8A, TIMM9, TIPARP-AS1, TJP2, TLCD3B, TLCD5, TLE1, TLK2, TLL1, TM2D1, TM6SF2, TMC5, TMCC3, TMEFF1, TMEM109, TMEM11, TMEM123, TMEM131, TMEM138, TMEM151B, TMEM158, TMEM17,
TMEM170A, TMEM185B, TMEM201, TMEM221, TMEM229A, TMEM243, TMEM25, TMEM253, TMEM272, TMEM42, TMEM53, TMEM63A, TMEM64, TMEM74, TMEM86A, TMEM8B, TMEM91, TMIE, TMPPE, TMTC2, TNC, TNFAIP3, TNFRSF10B, TNFRSF1B, TNIK,
TNRC18, TNRC6A, TNRC6B, TOB2P1, TOE1, TONSL, TOPORS, TOR1AIP1, TP53BP1, TP53INP1, TP53INP2, TPD52, TPK1, TPPP, TPRN, TRAF3, TRAFD1, TRAPPC4, TRIM28, TRIM36, TRIM47, TRIM67, TRIM7, TRMT10A, TRMU,
TRPC5, TRPS1, TSGA10, TSHZ2, TSPAN11, TSPAN12, TSPEAR-AS1, TSPOAP1, TSPYL1, TSPYL2, TTC19, TTC21A, TTC23L, TTC31, TTC32, TTC9, TTLL11, TTLL13, TTLL6, TTLL9, TUBGCP2, TUBGCP6, TUFT1, TVP23B, TXLNA,
TXNDC12, TXNRD3, TYW1, UAP1L1, UBAC2, UBE2B, UBE2D3, UBE2E1, UBE2E2, UBE2H, UBE2I, UBE2S, UBE2V2, UBE3B, UBE3C, UBLCP1, UBN2, UBR5, UBXN2A, UCP1, UGT3A2, UGT8, ULBP2, ULK1, UNC45A,
UNC80, UNK, UPF2, UPP1, USF2, USP25, USP34, VAMP4, VAT1L, VMA22, VPS13B, VPS37C, VPS4A, VSTM2A, VSTM5, VWA1, VWA3B, WASH2P, WASHC2A, WASHC2EP, WBP1, WBP1L, WBP4, WDFY3, WDR26,
WDR45, WDR70, WDR89, WHAMMP2, WHRN, WIPF1, WIZ, WNT3, WSCD2, XK, XKR7, YAP1, YEATS4, YIPF6, YJU2, YLPM1, YME1L1, YOD1, YPEL2, YTHDF2, YWHAQ, YY1AP1, ZBBX, ZBTB18, ZBTB20,
ZBTB37, ZBTB44, ZC3H12C, ZCCHC14, ZCWPW1, ZDBF2, ZDHHC12, ZDHHC14, ZDHHC21, ZFAND1, ZFAND3, ZFP64, ZFP69, ZFPL1, ZFX, ZFYVE26, ZFYVE28, ZIC1, ZIK1, ZKSCAN8, ZMYM6, ZMYND12, ZNF101, ZNF107, ZNF133,
ZNF140, ZNF165, ZNF177, ZNF180, ZNF2, ZNF200, ZNF22-AS1, ZNF286A, ZNF318, ZNF322, ZNF335, ZNF33A, ZNF33B, ZNF354C, ZNF365, ZNF382, ZNF385A, ZNF385D, ZNF414, ZNF417, ZNF419, ZNF428, ZNF431, ZNF440, ZNF471,
ZNF473, ZNF484, ZNF488, ZNF491, ZNF493, ZNF501, ZNF556, ZNF57, ZNF570, ZNF579, ZNF582, ZNF587, ZNF605, ZNF628, ZNF629, ZNF641, ZNF652, ZNF658, ZNF688, ZNF69, ZNF702P, ZNF717, ZNF718, ZNF726, ZNF740,
ZNF747, ZNF763, ZNF771, ZNF773, ZNF777, ZNF782, ZNF784, ZNF787, ZNF793, ZNF804B, ZNF815P, ZNF829, ZNF837, ZNF84, ZNFX1, ZNHIT1, ZNRF2P1, ZNRF2P2, ZSCAN16, ZSWIM2, ZSWIM4, ZSWIM8, ZXDA, ZXDB, ZYG11A

Set: H3K4me3 SK-N-SH hg19
